DrugBank Drug Targets
Organism: Homo sapiens
Source: Harmonizome
Sets of proteins targeted by drugs by manual literature curation

MMP8 (Glycinamid)
ALB, CYP2C19, CYP3A5, CYP3A7, PGR, SHBG (Norethindrone)
ESR1 (Quinestrol)
SLC6A2, SLC6A3, SLC6A4 (Dexmethylphenidate)
CHRM1, CHRM2, CHRM3, CHRM4, CHRM5 (Fesoterodine)
BST1, LDHA (Etheno-Nad)
ARG1, ARG2 (S-2-(Boronoethyl)-L-Cysteine; L-cysteine substituted at sulfur by a 2-boronoethyl group. (Chemical Entities of Biological Interest Ontology, CHEBI_59346))
ESR1 (Compound 4-D)
SCN1A (Phenacemide)
MAN1B1 (1-Deoxynojirimycin)
HSP90AA1 (17-Dmag)
NOS2, NOS3 (N,N-dimethylarginine)
PYGL (PSN357)
EIF4E (LY2275796)
HRH1 (Phenindamine)
PPARG ((2S)-2-(4-chlorophenoxy)-3-phenylpropanoic acid)
ABCC1, ALB, CYP17A1, ORM1, SULT2A1 (Abiraterone)
ADA (FR230513)
ALB (Iodipamide)
PKIA, PRKACA ((2R)-2-(4-CHLOROPHENYL)-2-[4-(1H-PYRAZOL-4-YL)PHENYL]ETHANAMINE)
ESR2 (MF101)
ABCB1, CYP2D6, SLC6A2, SLC6A4 (Protriptyline; An organic tricyclic compound that has formula C19H21N. (Chemical Entities of Biological Interest Ontology, CHEBI_8597))
CRBN, PTGS2, TNF (Pomalidomide; An aromatic amine that is thalidomide substituted at position 4 on the isoindole ring system by an amino group. Used for the treatment of multiple myeloma in patients who failed to respond to previous therapies. (Chemical Entities of Biological Interest Ontology, CHEBI_72690))
PRSS1 (CRA_9334)
PRSS1 (CRA_11092)
GSR (Glutathionylspermidine Disulfide)
LYZ (Cu-Cyclam)
PYGM (N-(8,9,10-Trihydroxy-7-Hydroxymethyl-2,4-Dioxo-6-Oxa-1,3-Diaza-Spiro[4.5]Dec-3-Yl-Acetamide)
ALDH5A1, SLC12A1 (Chlormerodrin; Urea in which one of the hydrogens is substituted by a 3-chloromercury-2-methoxyprop-1-yl group. It was formerly used as a diuretic, but more potent and less toxic drugs are now available. Its radiolabelled ((197)Hg, (203)Hg) forms were used in diagnostic aids in renal imaging and brain scans. (Chemical Entities of Biological Interest Ontology, CHEBI_59445))
NOS2, SLC22A2 (Aminoguanidine; A one-carbon compound whose unique structure renders it capable of acting as a derivative of hydrazine, guanidine or formamide. (Chemical Entities of Biological Interest Ontology, CHEBI_40618))
